Organism: Sus scrofa
Source: Gene Ontology annotations
Aspect: biological process
Evidence codes: IBA biological aspect of ancestor; IEA electronic annotation

Genes annotated directly (5):
- TAF9 (TATA-box binding protein associated factor 9): involved in, IEA
- PIH1D1 (PIH1 domain containing 1): involved in, IBA; IEA
- NOPCHAP1 (NOP protein chaperone 1): involved in, IEA; IBA
- NUFIP1 (nuclear FMR1 interacting protein 1): involved in, IBA; IEA
- ZNHIT6 (zinc finger HIT-type containing 6): involved in, IBA; IEA

Genes annotated directly: involved in, IBA (4):
ZNHIT3 RUVBL2 RUVBL1 PIH1D2

GO term: box C/D snoRNP assembly
The aggregation, arrangement and bonding together of proteins and a box C/D snoRNA to form a box C/D small nucleolar ribonucleoprotein (snoRNP) complex.
Identifier: GO:0000492
Synonyms: box C/D small nucleolar ribonucleoprotein complex assembly
Parent terms: is a small nucleolar ribonucleoprotein complex assembly
